Relations of Homo sapiens MED17 in curated interaction databases, through Pathway Commons

MED17 interacts with ACAD11 (BioGRID) [PMID 24981860]; ANAPC16 (BioGRID) [PMID 33961781]; APOA2 (BioGRID) [PMID 24981860]; APOD (BioGRID) [PMID 33961781]; AR (IntAct/BioGRID) [PMID 33640491]; ARHGAP18 (BioGRID) [PMID 33961781]; ARK2N (BioGRID) [PMID 33961781]; ATG16L1 (BioGRID) [PMID 30196744]; BARD1 (BioGRID/HPRD) [PMID 12154023]; BCL6 (BioGRID) [PMID 22668559]; BIRC5 (IntAct/BioGRID) [PMID 28514442, 33961781]; BRCA1 (BioGRID/HPRD) [PMID 11504724, 12154023]; BRD4 (BioGRID) [PMID 16109376, 30554943, 32416067]; BTF3L4 (BioGRID) [PMID 33961781]; C1orf52 (BioGRID) [PMID 33961781]; C9orf78 (BioGRID) [PMID 35241646]; CBX4 (HPRD) [PMID 15175163]; CBX5 (BioGRID) [PMID 33961781]; CCDC43 (BioGRID) [PMID 33961781]; CCNC (IntAct/DIP/BioGRID/HPRD) [PMID 15175163, 17132730, 17404243, 24981860, 26186194, 28514442 and 1 more]; CCNH (IntAct) [PMID 33707221]; CCNT1 (HPRD) [PMID 16109376]; CCT7 (HPRD) [PMID 16109376]; CDC123 (BioGRID) [PMID 33961781]; CDK11B (HPRD) [PMID 15175163].
MED17 interacts with CDK19 (IntAct/BioGRID) [PMID 15175163, 23602568, 23749998, 24981860, 26186194, 28514442 and 2 more]; CDK7 (IntAct/BioGRID) [PMID 29568061, 33707221]; CDK8 (IntAct/DIP/BioGRID/HPRD) [PMID 10198638, 10882111, 11867769, 15175163, 20098423, 23602568 and 8 more]; CDK9 (HPRD) [PMID 16109376]; CMAS (BioGRID) [PMID 33961781]; CMSS1 (BioGRID) [PMID 33961781]; CMTR1 (BioGRID) [PMID 33961781]; CPSF2 (BioGRID) [PMID 22939629]; CRYAA (BioGRID) [PMID 33961781]; CTDP1 (BioGRID) [PMID 16239144]; DHX15 (DIP) [PMID 18562274]; DIS3 (BioGRID) [PMID 33961781]; DRAP1 (BioGRID) [PMID 33961781]; EIF3J (BioGRID) [PMID 33961781]; EMC2 (IntAct/BioGRID) [PMID 26496610]; EPAS1 (BioGRID) [PMID 23275444]; EPB41L1 (BioGRID) [PMID 33961781]; ERCC2 (IntAct) [PMID 33707221]; ERCC3 (IntAct/DIP) [PMID 18562274, 33707221]; ESR1 (IntAct/BioGRID) [PMID 11867769, 21182203]; ESR2 (IntAct/BioGRID) [PMID 11867769, 21182203, 29509190]; EXOSC4 (IntAct/BioGRID) [PMID 26496610]; FBXL19 (BioGRID) [PMID 33961781]; FBXW7 (BioGRID) [PMID 23322298, 25720964]; FHIP1B (IntAct) [PMID 34882091].
MED17 interacts with FOS (IntAct/BioGRID) [PMID 26496610]; GAPVD1 (BioGRID) [PMID 33961781]; GATA1 (IntAct/DIP/BioGRID) [PMID 17132730]; GPKOW (BioGRID) [PMID 33961781]; GPN1 (BioGRID) [PMID 17643375]; GPN3 (BioGRID) [PMID 33961781]; GTF2A1 (IntAct) [PMID 33707221]; GTF2A2 (IntAct) [PMID 33707221]; GTF2B (IntAct/DIP) [PMID 18562274, 33707221]; GTF2E1 (IntAct/BioGRID) [PMID 33707221, 33961781]; GTF2E2 (IntAct) [PMID 33707221]; GTF2F1 (IntAct) [PMID 33707221]; GTF2F2 (IntAct/DIP) [PMID 18562274, 33707221]; GTF2H1 (IntAct/DIP) [PMID 18562274, 33707221]; GTF2H2 (IntAct) [PMID 33707221]; GTF2H3 (IntAct) [PMID 33707221]; GTF2H4 (IntAct) [PMID 33707221]; GTF2H5 (IntAct) [PMID 33707221]; H4C1 (BioGRID) [PMID 30804502]; H4C11 (BioGRID) [PMID 30804502]; H4C12 (BioGRID) [PMID 30804502]; H4C13 (BioGRID) [PMID 30804502]; H4C14 (BioGRID) [PMID 30804502]; H4C15 (BioGRID) [PMID 30804502]; H4C16 (BioGRID) [PMID 30804502].
MED17 interacts with H4C2 (BioGRID) [PMID 30804502]; H4C3 (BioGRID) [PMID 30804502]; H4C4 (BioGRID) [PMID 30804502]; H4C5 (BioGRID) [PMID 30804502]; H4C6 (BioGRID) [PMID 30804502]; H4C8 (BioGRID) [PMID 30804502]; H4C9 (BioGRID) [PMID 30804502]; HBB (BioGRID) [PMID 33961781]; HEMGN (BioGRID) [PMID 24740910]; HERC2 (BioGRID) [PMID 29511261]; HNF4A (BioGRID) [PMID 12101254]; HNRNPD (BioGRID) [PMID 26318153]; HTATSF1 (BioGRID) [PMID 33961781]; HUWE1 (HPRD) [PMID 14576168]; INTS1 (DIP) [PMID 18562274]; INTS10 (DIP) [PMID 18562274]; INTS12 (DIP) [PMID 18562274]; INTS2 (DIP) [PMID 18562274]; INTS6 (DIP) [PMID 18562274]; KAT2A (IntAct/BioGRID) [PMID 17967894, 18418385]; LARP7 (BioGRID) [PMID 33961781]; LMO2 (IntAct/BioGRID) [PMID 28514442, 33961781]; MAX (BIND) [PMID 12808131]; MED1 (IntAct/DIP/BioGRID/HPRD) [PMID 15175163, 15989967, 16109376, 17132730, 17967894, 18391015 and 9 more]; MED10 (IntAct/DIP/BioGRID) [PMID 10882111, 12149480, 12584197, 14576168, 14638676, 15175163 and 8 more].
MED17 interacts with MED11 (IntAct/BioGRID/HPRD) [PMID 15175163, 22939629, 24882805, 24981860, 26344197, 33707221 and 2 more]; MED12 (IntAct/DIP/BioGRID/HPRD) [PMID 15175163, 16109376, 17404243, 18418385, 20098423, 20133760 and 5 more]; MED12L (BioGRID) [PMID 24981860, 33961781]; MED13 (IntAct/DIP/BioGRID/HPRD) [PMID 15175163, 18418385, 20098423, 24981860, 26344197, 29568061 and 1 more]; MED13L (IntAct/BioGRID) [PMID 15175163, 24981860, 33961781]; MED14 (IntAct/DIP/BioGRID/HPRD) [PMID 9989412, 15175163, 16109376, 17132730, 18418385, 20098423 and 7 more]; MED15 (IntAct/DIP/BioGRID/HPRD) [PMID 14657022, 15175163, 20098423, 24882805, 24981860, 26344197 and 2 more]; MED16 (IntAct/DIP/BioGRID/HPRD) [PMID 15175163, 17132730, 18418385, 20098423, 24882805, 24981860 and 4 more]; MED18 (IntAct/BioGRID/HPRD) [PMID 15175163, 15989967, 20133760, 24882805, 24981860, 26344197 and 4 more]; MED19 (BIND/IntAct/DIP/BioGRID/HPRD) [PMID 12584197, 14576168, 14638676, 15175163, 17132730, 21729782 and 8 more]; MED20 (IntAct/DIP/BioGRID/HPRD) [PMID 15175163, 17404243, 24882805, 24981860, 25281560, 26344197 and 3 more]; MED21 (IntAct/DIP/BioGRID/HPRD) [PMID 15175163, 17132730, 22939629, 24882805, 24981860, 28514442 and 3 more]; MED22 (BIND/IntAct/BioGRID/HPRD) [PMID 12584197, 15175163, 24882805, 24981860, 26344197, 33707221 and 2 more]; MED23 (IntAct/DIP/BioGRID/HPRD) [PMID 15175163, 18418385, 20098423, 24882805, 25281560, 33707221 and 2 more]; MED24 (IntAct/DIP/BioGRID/HPRD) [PMID 15175163, 16109376, 17404243, 18418385, 20098423, 22939629 and 6 more]; MED25 (IntAct/DIP/BioGRID/HPRD) [PMID 14657022, 15175163, 20098423, 24882805, 33707221, 33961781]; MED26 (IntAct/DIP/BioGRID/HPRD) [PMID 15175163, 17404243, 20098423, 21729782, 24882805, 24981860 and 1 more]; MED27 (IntAct/DIP/BioGRID) [PMID 15175163, 18562274, 24882805, 24981860, 26344197, 33707221 and 2 more]; MED28 (IntAct/BioGRID/HPRD) [PMID 15175163, 15989967, 20133760, 22939629, 24882805, 24981860 and 3 more]; MED29 (IntAct/BioGRID/HPRD) [PMID 14576168, 14638676, 15175163, 15989967, 24882805, 24981860 and 4 more]; MED30 (BIND/IntAct/BioGRID/HPRD) [PMID 12584197, 15175163, 15989967, 24882805, 24981860, 33707221 and 2 more]; MED31 (IntAct/BioGRID/HPRD) [PMID 15175163, 24882805, 24981860, 33707221, 33961781, 35271311]; MED4 (IntAct/BioGRID/HPRD) [PMID 15175163, 24882805, 24981860, 25281560, 26344197, 33707221 and 2 more]; MED6 (IntAct/BioGRID/HPRD) [PMID 15175163, 24882805, 24981860, 26344197, 33707221, 33961781 and 1 more]; MED7 (IntAct/BioGRID/HPRD) [PMID 15175163, 24882805, 24981860, 26186194, 28514442, 33707221 and 2 more].
MED17 interacts with MED8 (IntAct/BioGRID/HPRD) [PMID 14576168, 15175163, 24882805, 24981860, 26344197, 33707221 and 2 more]; MED9 (IntAct/BioGRID/HPRD) [PMID 14638676, 15175163, 24882805, 24981860, 27684187, 33707221 and 2 more]; MESD (BioGRID) [PMID 33961781]; MNAT1 (IntAct) [PMID 33707221]; MOB2 (BioGRID) [PMID 37536630]; MRPS33 (BioGRID) [PMID 33961781]; MTERF3 (BioGRID) [PMID 33961781]; MYC (BIND/IntAct/BioGRID) [PMID 12808131, 35140242]; MYZAP (BioGRID) [PMID 24981860]; NELFA (DIP) [PMID 18562274]; NELFB (DIP) [PMID 18562274]; NELFCD (DIP) [PMID 18562274]; NELFE (DIP) [PMID 18562274]; NR1I3 (IntAct/BioGRID) [PMID 26186194, 28514442, 33961781]; NR3C1 (BioGRID) [PMID 31182584]; NTRK1 (BioGRID) [PMID 25921289]; NUDCD1 (IntAct) [PMID 29021621]; PARN (BioGRID) [PMID 33961781]; PARP1 (BioGRID) [PMID 16204234]; PICALM (BioGRID) [PMID 33961781]; POLR2A (IntAct/DIP/BioGRID/HPRD) [PMID 12154023, 18562274, 24981860, 33707221, 35271311]; POLR2B (IntAct/DIP/BioGRID) [PMID 18562274, 24981860, 33707221, 35271311]; POLR2C (IntAct/DIP/BioGRID) [PMID 18562274, 24981860, 33707221]; POLR2D (IntAct/BioGRID) [PMID 24981860, 33707221, 35271311]; POLR2E (IntAct/DIP/BioGRID) [PMID 18562274, 24981860, 33707221, 35271311].
MED17 interacts with POLR2F (IntAct/BioGRID) [PMID 24981860, 33707221, 33961781]; POLR2G (IntAct/BioGRID) [PMID 24981860, 26186194, 26496610, 33707221, 33961781]; POLR2H (IntAct/DIP/BioGRID) [PMID 18562274, 24981860, 33707221]; POLR2I (IntAct/BioGRID) [PMID 24981860, 33707221]; POLR2J (IntAct/DIP/BioGRID) [PMID 18562274, 24981860, 33707221, 33961781]; POLR2K (IntAct/BioGRID) [PMID 24981860, 33707221]; POLR2L (IntAct/BioGRID) [PMID 24981860, 33707221]; POLR2M (IntAct/BioGRID) [PMID 24981860]; PPARGC1A (BioGRID) [PMID 14636573]; PPIAL4C (BioGRID) [PMID 33961781]; PPME1 (BioGRID) [PMID 33961781]; PPP1R12A (BioGRID) [PMID 33961781]; PRKCD (BioGRID) [PMID 33961781]; PRKN (BioGRID) [PMID 35509820]; PRMT5 (DIP) [PMID 18562274]; PUS7 (BioGRID) [PMID 33961781]; QKI (BioGRID) [PMID 20133760]; QRSL1 (BioGRID) [PMID 33961781]; RECQL4 (BioGRID) [PMID 29229926]; RECQL5 (DIP/BioGRID) [PMID 18562274, 24981860]; REEP5 (IntAct/BioGRID) [PMID 26496610]; RIGI (BioGRID) [PMID 32513696]; RNGTT (BioGRID) [PMID 24981860]; ROCK1 (BioGRID) [PMID 33961781]; ROCK2 (BioGRID) [PMID 33961781].
MED17 interacts with RPAP2 (BioGRID) [PMID 17643375, 24981860, 33961781]; RPRD2 (BioGRID) [PMID 24981860]; RUNX1 (BioGRID) [PMID 28533407]; SATB2 (BioGRID) [PMID 33961781]; SBDS (BioGRID) [PMID 33961781]; SBNO1 (BioGRID) [PMID 33961781]; SCAF4 (BioGRID) [PMID 24981860]; SIRT6 (BioGRID) [PMID 34244565]; SLK (BioGRID) [PMID 33961781]; SMAD1 (BioGRID) [PMID 27703004]; SMAD2 (BioGRID) [PMID 27703004]; SMARCA4 (BioGRID/HPRD) [PMID 12154023, 22668559]; SREBF1 (BioGRID) [PMID 11834832, 16799563]; SRP19 (BioGRID) [PMID 33961781]; STK24 (BioGRID) [PMID 33961781]; STK26 (BioGRID) [PMID 33961781]; STN1 (BioGRID) [PMID 20133760]; SUPT3H (BioGRID) [PMID 17967894]; SUPT5H (DIP/BioGRID) [PMID 18562274, 33961781]; SUPT6H (DIP/BioGRID) [PMID 18562274, 33961781]; SUPT7L (BioGRID) [PMID 17967894]; SUZ12 (BioGRID) [PMID 22668559]; TACC2 (HPRD) [PMID 15175163]; TADA2A (BioGRID) [PMID 20508642]; TAF1 (BIND) [PMID 12808131].
MED17 interacts with TBP (IntAct) [PMID 33707221]; TCEA1 (DIP/BioGRID) [PMID 18562274, 33961781]; TCL1B (IntAct/BioGRID) [PMID 26186194, 28514442, 33961781]; TENT4B (BioGRID) [PMID 26496610]; TERF2IP (BioGRID) [PMID 33961781]; TFIP11 (BioGRID) [PMID 22939629]; THRA (IntAct/BioGRID) [PMID 8710870, 14576168]; TKT (IntAct/BioGRID) [PMID 28514442, 33961781]; TNRC6A (BioGRID) [PMID 28813667]; TOMM34 (BioGRID) [PMID 33961781]; TP53 (BioGRID/HPRD) [PMID 10198638]; TP53BP1 (IntAct/BioGRID) [PMID 29656893]; TRIM67 (BioGRID) [PMID 36215168]; TRIP10 (BioGRID) [PMID 33961781]; TRIP4 (BioGRID) [PMID 20133760]; TRRAP (IntAct/BioGRID) [PMID 18418385]; TUT1 (BioGRID) [PMID 33961781]; UBE2O (BioGRID) [PMID 33961781]; UBLCP1 (BioGRID) [PMID 33961781]; UTP25 (BioGRID) [PMID 33961781]; VRK1 (BioGRID) [PMID 33961781]; WBP4 (BioGRID) [PMID 33961781]; WDR33 (BioGRID) [PMID 22939629]; XRCC3 (IntAct/BioGRID) [PMID 26496610]; XRCC4 (BioGRID) [PMID 33961781].
MED17 interacts with ZC3H13 (BioGRID) [PMID 20133760]; ZCCHC10 (BioGRID) [PMID 33961781]; ZRANB1 (BioGRID) [PMID 33853758].
MED17 is in a complex with ACAD8 (CORUM) [PMID 10235267]; BRD4 (CORUM) [PMID 16109376]; CCNC (CORUM) [PMID 10198638, 10882111, 11834832, 11867769, 15175163]; CCNT1 (CORUM) [PMID 16109376]; CDK19 (CORUM) [PMID 15175163]; CDK8 (CORUM) [PMID 10198638, 10882111, 11834832, 11867769, 14657022, 15175163]; CDK9 (CORUM) [PMID 16109376]; EP300 (CORUM) [PMID 11867769]; ESR1 (CORUM) [PMID 11867769, 11931763]; ESR2 (CORUM) [PMID 11867769]; KAT2A (CORUM) [PMID 11931763]; MED1 (IntAct/CORUM) [PMID 8710870, 9637681, 9989412, 10198638, 10235266, 10235267 and 12 more]; MED10 (IntAct/CORUM) [PMID 10198638, 10882111, 11867769, 14576168, 14681455, 15175163 and 1 more]; MED11 (IntAct/CORUM) [PMID 14576168, 14638676, 14681455, 15175163, 35725906]; MED12 (CORUM) [PMID 8710870, 9637681, 10198638, 10235266, 10235267, 10882111 and 6 more]; MED13 (CORUM) [PMID 9637681, 10198638, 10235266, 10235267, 10882111, 11834832 and 5 more]; MED13L (CORUM) [PMID 14576168, 15175163]; MED14 (IntAct/CORUM) [PMID 8710870, 9637681, 9989412, 10198638, 10235266, 10235267 and 12 more]; MED15 (IntAct/CORUM) [PMID 10235267, 11834832, 14576168, 14657022, 14681455, 15175162 and 2 more]; MED16 (IntAct/CORUM) [PMID 8710870, 9637681, 10198638, 10235266, 10882111, 11867769 and 7 more]; MED18 (IntAct/CORUM) [PMID 14576168, 14638676, 14681455, 15175162, 15175163, 35725906]; MED19 (IntAct/CORUM) [PMID 14576168, 14638676, 14681455, 15175163, 35725906]; MED20 (IntAct/CORUM) [PMID 10882111, 11867769, 14576168, 14681455, 15175163, 35725906]; MED21 (IntAct/CORUM) [PMID 10198638, 10882111, 11834832, 11867769, 14576168, 14681455 and 2 more]; MED22 (IntAct/CORUM) [PMID 14576168, 14638676, 14681455, 15175163, 35725906].
MED17 is in a complex with MED23 (IntAct/CORUM) [PMID 9637681, 9989412, 10235266, 10235267, 10377381, 11834832 and 8 more]; MED24 (IntAct/CORUM) [PMID 8710870, 9637681, 9989412, 10198638, 10235266, 10235267 and 11 more]; MED25 (IntAct/CORUM) [PMID 10235267, 11834832, 14576168, 14638676, 14657022, 14681455 and 2 more]; MED26 (IntAct/CORUM) [PMID 9637681, 9989412, 10235266, 10235267, 10377381, 11834832 and 5 more]; MED27 (IntAct/CORUM) [PMID 9989412, 10198638, 10377381, 10882111, 14576168, 14681455 and 2 more]; MED28 (IntAct/CORUM) [PMID 14681455, 15175163, 35725906]; MED29 (IntAct/CORUM) [PMID 14576168, 14638676, 14681455, 15175163, 35725906]; MED30 (IntAct/CORUM) [PMID 14576168, 14681455, 15175163, 35725906]; MED31 (IntAct/CORUM) [PMID 10198638, 10882111, 14576168, 14681455, 15175163, 35725906]; MED4 (IntAct/CORUM) [PMID 9637681, 10198638, 10235266, 10235267, 14576168, 14638676 and 4 more]; MED6 (IntAct/CORUM) [PMID 9637681, 10198638, 10235266, 10235267, 10882111, 11834832 and 7 more]; MED7 (IntAct/CORUM) [PMID 9637681, 9989412, 10235266, 10235267, 10377381, 10882111 and 8 more]; MED8 (IntAct/CORUM) [PMID 10235267, 14576168, 14638676, 14681455, 15175163, 35725906]; MED9 (IntAct/CORUM) [PMID 14681455, 15175163, 35725906]; NCOA1 (CORUM) [PMID 11867769]; OPA1 (CORUM) [PMID 14576168]; RXRB (CORUM) [PMID 9637681, 10235266]; THRA (CORUM) [PMID 8710870, 10198638]; THRAP3 (CORUM) [PMID 8710870, 10198638, 10882111]; TRRAP (CORUM) [PMID 11931763]; VDR (CORUM) [PMID 9637681, 10235266].